Disease: intellectual developmental disorder with abnormal behavior, microcephaly, and short stature
Species: Saccharomyces cerevisiae S288C
Database: Alliance of Genome Resources disease annotations
Description: An autosomal recessive intellectual developmental disorder that is characterized by abnormal behavior, microcephaly, and short stature and that has material basis in homozygous mutation in the PUS7 gene on chromosome 7q22.
Identifier: DOID:0081265
Synonyms: IDDABS; IDDBAS
Parent terms: is a autosomal recessive intellectual developmental disorder; is a microcephaly; is a Dwarfism
Evidence codes: IEA electronic annotation

Associated genes (1):
- PUS7 (pseudouridine synthase PUS7): implicated via orthology, IEA based on PUS7 (Hsa), Pus7 (Dme)
